Organism: Macaca mulatta
Source: Gene Ontology annotations
Aspect: cellular component
Evidence codes: IBA biological aspect of ancestor; IEA electronic annotation; ISS sequence or structural similarity

Genes annotated directly (2):
- ATP6V1G2 (ATPase H+ transporting V1 subunit G2): part of, IBA; ISS
- ATP6V1H (ATPase H+ transporting V1 subunit H): part of, IEA; IBA

Genes annotated directly: part of, IBA (6):
ATP6V1A, ATP6V1C1, ATP6V1C2, ATP6V1E2, ATP6V1G3, F7E5P0

Genes annotated directly: part of, IBA; IEA (4):
ATP6V1B1 ATP6V1B2 ATP6V1E1 ATP6V1G1

GO term: vacuolar proton-transporting V-type ATPase, V1 domain
The V1 domain of a proton-transporting V-type ATPase found in the vacuolar membrane.
Identifier: GO:0000221
Synonyms: vacuolar hydrogen ion-transporting ATPase V1 domain
Parent terms: is a proton-transporting V-type ATPase, V1 domain; part of vacuolar proton-transporting V-type ATPase complex
